Organism: Homo sapiens
Source: Harmonizome dataset Klijn et al., Nat. Biotechnol., 2015 Cell Line Gene Expression Profiles
Set type: cell line
Association: gene-cell line associations by differential expression of gene across cell lines
Measurement: gene expression by RNA-seq

High expression (792):
CCDC18, PGAM1, FKRP, ATL3, APPL2, ZFP91-CNTF, CIT, IQUB, AK4, TECPR2, ITPKA, JUN, PGM1, CA9, ZNF395, RPLP0P2, GEM, MIR1178, GLT8D2, ZHX3, STRIP1, TNFRSF10D, CNIH3, ARL2-SNX15, WNT5B,
ABHD17A, GNAI3, SOCS5, FPGT-TNNI3K, RAB11B-AS1, LOC646626, PRMT6, SNX21, ARLN, EVI5L, RABGEF1, ZEB1, NEXN-AS1, TPBG, DNAJB5, BMERB1, KCTD15, NFATC4, FAM168A, ALAD, WASH2P, ARL2, LRRN4CL, DOCK7, RND3,
PSMD9, KLC1, SNORD37, MEX3D, MARCHF1, ZNF792, DNAJB4, OPA3, FHOD3, FIP1L1, MYO9B, FZR1, RPF1, HCN2, BNIP3, CDCA4, POFUT4, RAB11FIP5, PPP2R5B, LRRFIP2, MARK3, COL6A2, MICAL2, MFAP4, PIGK,
ZNF23, SPATA1, HAPSTR1, DR1, ZBTB47, PSMC1, FBN1, PCOLCE-AS1, DAPK3, ZNF576, SNED1, HNRNPUL2, TSPAN5, ARHGAP35, ZBTB45, AP2S1, RECK, CERCAM, BCAR3, TPM4, PSRC1, JDP2, ANKRD13C, YWHAEP1, RGS3,
C1orf52, MIR4442, C3orf18, ZZZ3, LOC493754, UHRF1, TAF9B, ARL4C, MIRLET7BHG, SELENOF, PRPF38B, HIC1, DENND5A, EXTL2, MBNL1-AS1, PTPRN, EFEMP2, ANKS1B, TMEM167B, ZNF367, CTSK, SIRT6, IFI27L2, PCOLCE, CLGN,
RBFOX2, LARP6, ZFP91, LOC100287944, SLC35E4, ALX3, LOC100129046, LTBP1, PIP5K1C, PRSS53, ZNF503, RBPJ, LOC730081, MIR210HG, CORO1C, MAPKAP1, ZBTB20, NEXN, NFIX, LRRC40, TAF13, LMNB2, CACTIN-AS1, MIR1181, SARS1,
ZNF112, DPP9, NFIC, CACNA1A, GINS4, CCDC15, LOC100507156, COL6A1, SMG6, LNPK, EVI5, P4HA1, CACNA1C, UAP1L1, MAPK7, SCFD2, CNTROB, LOC100129033, BNIP3L, GNG12, CEP89, HCFC2, RTL8C, LOC100289580, ITGA5,
ADGRA2, ARMCX6, RTL8B, RAB23, SYMPK, APAF1, PHLDB1, FER1L5, MIR4793, KANK2, LGALS1, RNF114, SERPINH1, COL1A1, PPP1R37, GTF2A1, C12orf75, GADD45A, NIM1K, ZNF22-AS1, NEK6, TLN2, TMPO-AS1, MIR3652, SNX12,
MIR4321, DCLRE1B, NAGS, TSLIG3A, FGF11, COL16A1, IGFBP6, PANX1, NAGK, KIAA1549L, ZNF45, RPL23AP7, SPOCD1, SAP30, CSPG4, CACTIN, ZNF668, SRGAP1, ATG14, TOR1B, ROR1, ERCC2, EXTL3, VEGFA, PCDHB9,
DNAAF10, GPR68, PLIN3, ZBTB4, CD151, VPS13A-AS1, ZNF575, ZNF284, DPP9-AS1, AMPD2, DACT3, TRIP11, TMEM91, BACE1-AS, CNN3, ZNF837, NDRG1, LRP1, SPEG, BBS9, TBC1D8B, LOXL2, DRP2, BTBD7, TEX28,
CKAP4, GARRE1, PTPN21, NIPAL3, PGRMC1, GNA11, HAUS8, DLG4, PGK1, SH3GL1, DEPDC1, HYCC1, ANKRD11, RNH1, CD109, PTPN13, WASHC2A, FKBP8, CLMP, DIPK1A, CIRBP, KLHL21, E2F7, LOC730183, HNRNPUL2-BSCL2,
RAD51D, AHCYL1, COPRS, ZNF812P, SAR1A, MEGF8, DDR2, CELSR3, STXBP3, COL5A1, UEVLD, WASHC3, RN7SL2, ASB1, TCF7, WDR20, ANKRD13A, TCF19, MED19, FGGY, GLIPR1, SLC30A7, PSMC3, ZNF699, TYW3,
COA8, LOC143666, NUMBL, ZNF404, ARMH3, SGCB, SMG9, LOC100128105, ARHGEF40, PIEZO1, AOX1, LOC100652925, CACNA1G, PTPN11, ZNF155, MIR22, SZRD1, GPATCH2L, ILK, FBXW8, CYB561D1, SH3GLB1, ST6GALNAC6, FITM2, ARF6,
BCYRN1, ERCC1, ANXA5, KIF7, ZNF784, CEP250, ZFTA, CLIC4, ZNF180, MIR1306, ZSWIM9, LOC100506990, TM2D1, ZBTB17, GOLGA3, MIR637, MROH8, PRIMPOL, NIBAN2, RANGAP1, MAP3K20, MED13L, MNMIP1, DOHH, MAP4K4,
PINK1, OGFOD3, CCDC124, PLPP3, TCF12, CPEB2, DOCK5, ZNRF2P1, ATXN3, IGFALS, ZNHIT6, LRRC8C, FHAD1, MBD3, ZNF326, ADM, SYNE3, TBCEL, GLI1, SPA17, HNRNPA1, SYDE1, RGP1, FDX2, TNC,
SMIM7, FTX, SYNJ2, BZW1, PPFIA4, TK2, SBF2, RTN4, ATG4C, BCL2L2, SH3PXD2A, EXOC5, MMP19, MANBAL, PCNX1, SCART1, FJX1, SERBP1, PPP5D1P, DDA1, CAMK2N1, S1PR2, FUT8-AS1, CTIF, WASHC2C,
ALDH1L2, C11orf68, SGSM2, XRCC1, ITGA10, SH3BGR, WASH3P, GSTM2, ZNF773, SFXN3, CD99L2, DCTN1-AS1, PRKCA, DYNC1LI2, ZNF225, BTBD8, AHRR, CKAP2L, MIR4746, MIR632, GBE1, ICAM5, COL27A1, FAM161B, TTYH3,
ZCCHC24, C12orf43, LOC100131132, IFFO1, CDKL5, FMNL2, FAM234A, USP33, CD68, SNTB2, ANO10, VAMP5, ADO, CLU, LOC100506551, FPGT, PFKL, ZNF530, LINC02693, NPR2, MIR4722, KCNAB1, SCN8A, PLRG1, B9D2,
DYNC2H1, RHOT2, IKBKG, BOC, KLC3, SSX2IP, MIGA1, MYDGF, CATSPERQ, FUT8, MAP1A, SNX29, DHX38, RGMB-AS1, SH3BP5L, SMTN, MIR3618, NHSL1-AS1, JAK1, DHRS4, ARHGEF12, SIK2, ZNF221, ARMH4, RASGRF2,
MIR1292, TLCD3A, CIC, CREB3L1, EPG5, USP1, LTBP4, CCDC62, MAP7D1, MIR22HG, FAM219A, KANK1, PI4K2A, HK1, CHMP7, BACE1, MSANTD3, CDC42EP3, ZNF654, PCNX4, OAZ1, PLOD1, ADAT3, SCRN1, CAPN15,
INVS, FBXW2, PPP1R12C, LDHA, MAP3K20-AS1, PIN1, TGFB1I1, DNAH11, UBE2S, LOC100506634, HNRNPA1P10, PPP1R12A, MIR4741, POGLUT3, HIRIP3, DMWD, UBR7, AGAP2-AS1, LSM12, CTBS, MAP2K1, PRPF31, RORA, PHGDH, TNPO2,
P3H3, NEDD4, GPR176, UPRT, PHLPP2, P2RX6, FSTL1, NAT14, RING1, CALM3, TMEM45A, DPF1, GSN, DUSP3, CDKN2C, AMH, GOLGA1, FUBP3, TCHP, RPL23AP82, IFT46, MFAP2, MIMS1, CAPN5, RAPSN,
GAS2L1, SART1, CDC42BPB, PKD1, ITPRID2, ZNF559-ZNF177, ASAH2B, P4HA2, MAP4K5, MAP4, DCTN3, ING2, ABCA1, EHBP1L1, SERPINE2, PLBD2, NAGPA-AS1, ADPRS, VASN, GPSM2, SLIRP-OT1, STX1A, ZBTB3, ALG14, CNOT12,
MAP2K7, ATOSB, PRIM2, RPS6KA4, TTC3P1, BCL10, CDK17, LHPP, MAN2B2, RNF26, C8orf58, HSP90B3P, NBPF11, GLIPR2, PHRF1, MIR1281, MAMSTR, WDR47, MYSM1, MIS18A, SLC39A13, KDM4B, GLTP, RIN1, NLGN2,
UNC119B, HNRNPH3, GOLGA2, INF2, LTK, GMFB, SCARA3, CFAP58, MRPL17, BRF1, RAB1B, FLJ42351, NBPF8, SMIM3, RAB11B, LOC286437, SMIM29, DNM2, LPP-AS2, SLC15A4, CINP, CENPBD2P, GNPDA2, RAB41, CHTF18,
CNPY4, CA12, TCEAL9, LZTS2, BDNF-AS, ZNF226, ENTPD5, CAMK2G, PSD3, MIR4292, PRKACB, TEAD1, TZMP1, MIR4743, STX2, PPP2R3A, ANXA2P2, DGCR8, ZNF772, FAM168B, MSMP, KCTD11, RNF185, ARR3, SEMA7A,
GPRASP2, PPARD, RHBDF1, APC2, PCDHB14, RTN2, FKBP9, CMTM1, TMEM185A, PFKFB4, FGFR1, TRAK2, VRK1, FZD1, ZNF561-AS1, YKT6, SNX15, SSC5D, DNAPTP3, HSPB6, RNF168, GNAT2, MRI1, TRMT61A, LRRIQ3,
MEF2B, ZNF419, WDR25, TCEAL3, NACC1, ATP7A, FRMD5, KIF24, DYNC1H1, PRDM10-DT, PFKFB3, SLC27A1, PRRT2, CCDC85B, PHLDA1, RPA1, PCDHGC3, CLCC1, MGAT5, RASSF2, LOC646471, EMILIN1, DLGAP5, ZNF644, STXBP5-AS1,
SEC23A, FAM86HP, RABAC1, GJC2, UNKL, AMDHD1, TNFSF4, PDK1, RTCA, B3GNT9, LMOD1, ATP8B3, ADGRE5, ABL1, TMEM158, CHIC2, ZFYVE1, NCLN, MYH9, KDM4D, WSB2, CEP164, EPN1, CHAF1A, NDOR1,
ADD3-AS1, MIR658, DBNL, ZNF791, XRCC3, RUSC2, DCUN1D3, RN7SL1, CEP128, RNASEH2A, FYCO1, FBXO36, C22orf46P, LOC100286925, SCN1B, STAG1, TSSK6, SLC1A5, ERLIN1, YJU2B, TNNT1, AKT1, GPRASP3, AXL, DLG1-AS1,
AP1M1, ZC3H7B, FCF1, ZNFX1, ADAMTS4, ANKMY2, CC2D2A, LOC730098, TCEA2, CCNK, AGAP11, GPR146, GNAI2, STX4, PALM2AKAP2, PPP1R27, SLC7A5P2, ZNF625-ZNF20, SH2D5, UBXN6, WDR1, NR1D1, SLC9A6, C16orf95, SUPT5H,
KIAA0586, PTPRS, NKX3-1, EID2B, MED16, RPTOR, CRCP, NPHP3-AS1, TOGARAM1, COX7A1, LOC100287837, MICOS13, FLOT1, ARL10, TMEM225B, RPS2, FLACC1

Low expression (780):
SEC23B, TIRAP, FAM86DP, MYOM1, B4GALT3, TTC12, CREG1, FAHD2B, KIF16B, SLC25A15, FKBP5, MRS2, VRK2, SDHC, IMPA1, KDM3B, PRUNE1, NSUN5, ADIPOR1, SLC25A13, RUSC1-AS1, LINC00467, LOC145783, FLVCR1, C1orf56,
TXLNG, MCF2L2, ATP11A, PHF8, POU2F1, MIR621, ACO1, ZNF669, CYP51A1, SLC37A1, SPECC1, ZP3, C5orf22, ZNF239, NSUN5P2, HMGCR, VWA8, NAXE, PRR5-ARHGAP8, MTMR12, PPIE, MAPK9, JTB, TPTE2P5, RPRD2,
MIF4GD, FAM241A, FOCAD, SLC27A3, UFC1, KIF21B, CTSV, RHBDD1, RUFY1, RNF44, FLAD1, ADAR, MIER3, HSD17B10, YRDC, ADM5, MCCC2, CNFN, TMEM200B, BLTP3A, DISP2, LOC100506114, EXO5, PRR5, MACROH2A1,
SYNGR2, FANCL, CD14, UBE2J1, LCMT1, KRTCAP2, ECHDC2, GOLPH3, CCT3, FAIM, ZNF732, ATP5MF-PTCD1, SFXN4, CMTM8, ZNF876P, POLR2J3, UBE2Q1, FASTKD3, REPIN1, UPK3BL1, ZNF8, TDRKH, EIF2S3, ARF2P, CDC42SE2,
JADE3, PLCXD1, FBXO6, MAP3K1, SLC22A5, SPHAR, ATP5MF, POLR2J2, MISO1, UNC93B1, FASTKD5, PDCD2, GPBP1, CYP3A7, COG2, ULK2, MTRR, IARS2, FHIT, SETDB1, PTCD1, TBX19, CAAP1, MGAT4A, HMGN1,
ISOC1, CDC42SE1, STRBP, TSPAN33, TMC6, TARS2, PARD6B, POLR1D, AP1G2, SUSD1, DNAJB13, LLGL2, FDPS, PDHA1, IFT74, SLC16A8, AP1S3, SPATA6L, ALG3, DAP3, RUMY1, SH3TC1, UBE2B, EIF2D, RACK1,
SDHAF3, ENO4, OFD1, PRDM12, FOXP3, DUS1L, MDH2, ZNF718, ETF1, PGF, TMC8, SRI, PACC1, SNORA14B, JAK3, VILL, CNNM4, ANKHD1-EIF4EBP3, BPNT1, H2AJ, UBE2D2, NDUFB11, FN3K, ANKHD1, YDJC,
ATF3, HMGCS1, TRAF4, LOC100287042, ISG20L2, RAB4A, RHPN1, PRELID3B, ACBD6, SLC43A2, HDHD3, HEATR4, FGD3, MRPL9, SPATA32, FBXO44, SLC39A4, CCDC30, ST7, ARMC10, PPP1R15B, CBLL1, ARHGEF4, ODR4, PWWP2A,
HSPA9, TAPT1-AS1, PRKCD, TESMIN, ABHD14B, FAM151A, GGACT, RNPEP, TEC, RPS11, ACACA, CRHR1, EBP, BTG2, SSC4D, EPB41, FDFT1, ST7-AS2, VSIR, TOMM20, PCBD1, PRICKLE3, RAB11FIP1, GFM2, GPLD1,
B4GALNT3, GSTK1, AFAP1L2, CCDC120, N4BP3, ATP7B, ATP5MC3, HSD17B7, ABHD12, THEM4, COA6, PPCS, CRLS1, RHPN1-AS1, FBXO27, CCNG1, MCIDAS, LRPPRC, PTER, SYCP2, MYL12A, PSMC4, RIOX1, UIMC1, ZNF37A,
RBM22, F11R, GRK6, NENF, KCNH2, EBPL, ARL5A, CARD14, DUSP2, MELTF, TDRD7, FZD6, ZNF467, SLC35B1, DIAPH1, CCNE1, FAHD2CP, EIF2A, SMG7, TAF7, ST7-OT3, CTC1, SQLE, TAB3, ACTR3B,
JUP, LRRK1, DNAJC2, EMC10, ABLIM2, CERS2, PMPCB, MAP3K15, SLC19A2, DHDH, ZNF622, AKAP1, PEX19, ZBTB35, MIR600, AIFM3, SREK1IP1, RAB38, CCT5, MRPL22, BMP8B, NUDT19, NEK3, NUP133, DHTKD1,
LINC02210, FH, LOC100130093, HINT1, ORC5, LOC100506136, CMYA5, GOLGA7B, DHRS11, TPD52, ECE2, SMPD2, GPKOW, TKT, BRIX1, DENND2D, FAM241B, PMS2P2, ANKRD39, MARCHF6, KLHL12, MPZ, TARBP1, UBN2, ZNF544,
MXD3, BIK, SH2D2A, DMTN, GPAT2, CFAP126, FCHSD1, SH3BP1, TNFSF12-TNFSF13, CNOT6, SLC16A6, PHKA1, RIBC1, DUS4L, FGD4, SLC2A6, ABLIM1, RGS14, ZCCHC10, SKP1, RMND5B, TASP1, MRPS21, RAPGEF6, PAOX,
RBM27, MCRIP2, SEC61A2, CLTRN, LNX2, NAMPT, NUP42, INAVA, ATP6V1F, CUL1, SDE2, ADCK2, UBQLN2, GFOD3P, TAF5L, BCOR, DLD, FRMD4B, PLPP6, RGS16, POLR1B, TBCA, SLC25A18, SMG8, EIF2AK1,
SH3BP2, DIPK1B, ZNF786, TMEM216, PTP4A3, TFCP2L1, BTF3, ZBTB5, CLCN4, COX7C, HSBP1L1, ZNF398, EMILIN3, JMJD4, UXT, SND1, SLC50A1, ZNF687, CSNK2A1, PSEN2, IDH3B, VANGL2, AGK, DDX56, RPS6KA1,
ABCA5, RBM38, CTSZ, FASN, TTLL12, EFNA1, CLINT1, CSPG5, FAM117B, PIGX, P2RX5, SLC25A4, TES, AHCY, POLR3E, NHERF1, IDH3A, SLC25A6, PODXL2, POLR2J, DHCR7, RHEB, C6orf136, GPCPD1, CHD7,
MYBL2, C10orf95-AS1, ENSA, MRPL55, PIM3, GTF3C3, SINHCAF, NFKBIE, COG5, SRCIN1, RPP25, COX5A, CHCHD3, ERMP1, RPL37, SRP19, DNAJC3-DT, CLPTM1L, MRPS30, B3GALNT2, TFB2M, SPDYE3, ZBTB7B, NIPAL2, FAM222B,
SNHG17, PPA1, RHOV, GARIN5A, BTNL9, GYG1, DELE1, HSP90AB1, XRN2, VIPR1, LMTK2, SMIM26, LOC100506354, TNFSF10, STAG3L3, ADCY10, PYCR2, DHX40, IQANK1, PNPT1, TSPAN15, SIK1, SNRPB2, BEND3, SACK1H,
SLC30A5, TIMM17B, PLAA, DROSHA, MYBPC2, LOC654841, OBSCN, HIGD2A, IRF5, LOC729088, PTPRA, CANX, DNAH14, KCNMB3, OSBPL9, C1orf116, GALR2, PHKA2, DDRGK1, COLEC11, XPR1, TMEM139, LINC01134, CASD1, CYB561,
MRPS26, CHKA, ATP5F1B, RRP15, STK24, HSPA4, PSMB4, SFXN2, PHF10, RMND5A, TTC33, MKRN1, ARL8A, CNOT8, MCF2L, ATPAF1, PPIF, STX17-AS1, GTPBP10, ETV7, BCL2L11, ZNF32, RARRES1, CNNM3, ACTR3C,
RAB9A, SLC60A1, CCDC183-AS1, LSM5, ZNF678, ESYT2, HSPD1, ABHD3, KAT14, PPP2R3B, FGFR4, SEM1, SPG21, ARF1, DNM1L, KIAA0040, ZNF600, NDUFAF5, ARSG, GEMIN8, PPP1R3D, COQ8A, TRMT1L, FBXO22-AS1, SYP,
LARP1, ICMT-DT, IDI1, CLMN, YBX2, OPA1, NOL4L, LRATD2, ITPA, CDS2, RBM48, AKAP9, SLC23A1, RNF19B, UBE2D4, ARF5, FKBP4, MIR3658, NDUFAB1, MIS18BP1, PROSER2-AS1, ZNF165, DENND11, FUCA1, NSUN2,
C16orf46, PPP1R26, CDC42BPG, NOP16, CTSH, TNFAIP2, ACP6, SLC12A7, FIGNL1, FBXL14, CHD1, UTP14C, CYRIB, RPL23A, LOC100287497, CACNA2D2, STXBP2, PTBP3, MARS2, YARS2, GATAD1, HMGN2P46, TNFRSF10A-DT, MBP, ACOT11,
E2F5, CHAMP1, U2SURP, MAN2A2, RCL1, PPP2CA, CDC23, HOOK1, TMEM168, NFE2L3, CEP120, ALDH5A1, RAB3IP, TOMM6, YY1AP1, ZDHHC21, SNX4, ATP6V0B, TCOF1, FUNDC1, RPL18, RAD51C, EXOC6, RIMOC1, RPP38,
SIMC1, SUSD2, AIMP2, MRPS27, ZNF888, NBEAL2, TRAP1, RALGAPA2, HMGXB3, CRNKL1, HAX1, NUDT13, CAPZA2, SNORA13, DEPDC1B, DNAJC21, GEMIN5, GPR160, DEDD, RNASEH2B, SPAST, MED7, NF1, ZFAND4, DIMT1,
SEMA4D, FBXL17, C22orf39, BAIAP2L1, HDAC3, CDK8, PET117, CUTALP, TMEM41A, CIAPIN1, UCHL5, NLN, NOS3, SLC25A39, CASZ1, FAF2, PPM1H, NUDT5, PHKA2-AS1, BAZ2A, TRMT6, LRRC61, SDHAP3, GPD2, MTERF1,
ADAM15, IER3, DLL4, EXOC8, CENPV, SSBP1, PIGW, GDPD1, MSTO1, LSM8, EBLN3P, EFCAB10, ASPNAT, FIS1, CYP1A1, IK, GREB1L, CFD, ATG9B, WDSUB1, TADA1, FRK, CTSC, WAC, MAPK15,
LAMTOR4, MED14, USP43, PYGO2, THUMPD2, ZNF141, PRRC1, RINT1, TUFT1, STK26, RBM28, KIF2A, NAE1, IGSF3, MIOS, ATP6V0E2, HACD3, ABHD13, PLPP2, THOC3, ZNF704, TMEM254, TMEM209, N4BP2L1, TTC39A,
DENND4C, LBR, TNFSF9, TGDS, ZNF525, LOC148709, POLE2, CCDC22, CORO2A, DNAJC15, CGREF1, PRSS54, CLUHP3, RABIF, MT-CO1, SNORD103B, ADGRG6, CCDC32, TRIM11, GAREM1, RPS6KL1, ZMYM2, METTL25B, ARHGAP30, KDELR1,
CNOT4, FAM53A, VAMP8, FAM174A, HSF2BP, SLC26A11, TUBGCP4, POR, TRAPPC2, HELB, DGKE, PROSER2, ATP5MC1, GJA9-MYCBP, TBC1D22B, GCLC, MPP7, LOC400590, ATP2A3, TMEM150C, CLTB, RAP1GAP, PIM2, FDXR, GNB2,
PAXIP1, MRPS35, NXT1, MRPL45, TMEM151A

Set: G44
cell line derived from brain (Klijn et al., Nat. Biotechnol., 2015)
